# glycosaminoglycan binding

Organism: Drosophila melanogaster
Source: Gene Ontology annotations
Aspect: molecular function
Evidence codes: IDA direct assay

Binding to a glycan (polysaccharide) containing a substantial proportion of aminomonosaccharide residues.

Genes annotated directly (1):
- wg (wingless): enables, IDA PMID:8909553

Further genes annotated to more specific terms (35):
- Appl (beta amyloid protein precursor-like)
- Ccn (Ccn)
- CG17985 (uncharacterized protein)
- CG8507 (uncharacterized protein)
- dpp (decapentaplegic)
- eater (eater)
- GNBP-like3 (GNBP-like 3)
- GNBP1 (Gram-negative bacteria binding protein 1)
- ihog (interference hedgehog)
- magu (magu)
- miple1 (midkine and pleiotrophin 1)
- miple2 (midkine and pleiotrophin 2)
- Npc2a (Niemann-Pick type C-2a)
- Npc2e (Niemann-Pick type C-2e)
- Npc2h (Niemann-Pick type C-2h)
- PGRP-LB (Peptidoglycan recognition protein LB)
- PGRP-LC (Peptidoglycan recognition protein LC)
- PGRP-LD (Peptidoglycan recognition protein LD)
- PGRP-LE (Peptidoglycan recognition protein LE)
- PGRP-SA (Peptidoglycan recognition protein SA)
- PGRP-SB1 (Peptidoglycan recognition protein SB1)
- PGRP-SB2 (Peptidoglycan recognition protein SB2)
- PGRP-SC1a (Peptidoglycan recognition protein SC1a)
- PGRP-SC1b (Peptidoglycan recognition protein SC1b)
- PGRP-SC2 (Peptidoglycan recognition protein SC2)
- PGRP-SD (Peptidoglycan recognition protein SD)
- PlexA (Plexin A)
- Pvf1 (PDGF- and VEGF-related factor 1)
- robo1 (roundabout 1)
- Sema1a (Semaphorin 1a)
- sli (slit)
- Toll-6 (Toll-6)
- tsg (twisted gastrulation)
- Tsp (Thrombospondin)
- vn (vein)

Identifier: GO:0005539
Parent terms: is a carbohydrate derivative binding
Child terms with annotated genes: heparin binding (17); peptidoglycan binding (18)
